Organism: Homo sapiens
Source: ChEA3 tissue library, ovary
Content: genes co-expressed with the factor in samples of this tissue

Co-expressed genes (300):
AL590235.1, WHAMMP2, CD226, AL023875.1, ATP6AP1L, C3orf85, CCDC42, ACKR2, PTTG3P, CISH, MTCO1P28, SYNDIG1L, BDP1P, AL136097.1, RP11-249L12.1, DBF4P1, RPL7P52, KRTAP21-4P, RP1-274L7.4, TXLNB, UPF3AP2, IMMTP1, MTRF1LP2, LIPE, LRRC34P1,
RP11-409K15.1, AK2P2, MTCO3P31, RP11-622C24.1, CEACAMP6, RP11-986E7.2, VPS26BP1, STARP1, RP11-184I16.3, RP11-671E7.1, CTD-3105H18.14, KIAA1614, LIPT1P1, PRSS41, RP11-106E7.1, GAPDHP15, RP1-224A6.8, HNRNPCP1, RP11-62C3.8, GSTM3P2, HLA-J, MESTP3, RPL23AP74, AC006195.2, AC002429.5,
SPATA32, RPEP3, RPL31P60, IMP3P2, ELL2P1, RP11-311D14.1, RP1-168P16.3, ALDH7A1P1, VDAC1P1, KCTD16, DMC1, CCDC28A, RP11-524L6.2, ZNF774, H3C9P, MPRIPP1, PDZPH1P, RP11-8H2.1, BRI3BPP1, AC005033.6, RRN3P3, RS1, OR2L1P, SREK1, RP11-62E14.2,
RP11-155G15.3, RPL4P6, RP11-578F21.4, RP11-420K14.6, RP11-556O9.4, HSP90AA4P, AC002069.5, ADAD2, TPTEP1, LLNLF-187D8.1, ZNF286B, RP3-468K18.7, CTA-963H5.5, RPL7P49, EIF4BP6, ZC3H10, MTND1P10, GPR149, EIF4BP3, RPS27P25, AKAP3, MARK2P4, ZNF732, HTATSF1P1, CDK3,
CTD-2033D24.2, SESN1, PTP4A2, LRRC37A6P, SRP72P2, GLUD1P3, AC109486.1, CRYZP1, ZIC3, AC004158.1, NDUFAF7, PTGES3L, LL0XNC01-221F2.2, RP11-440J4.2, ENTR1P2, RP11-697N18.3, RP11-24B13.2, AC018638.1, CREG2, LYVE1, RP11-606M12.1, FTMT, POLI, OR5P3, TNFRSF11A,
GZF1, NKAIN3, THUMPD1P1, RP11-277P12.6, GRK7, RP11-454P7.3, RP11-126O22.9, MILR1, AC109829.2, FBXO25, GUCA1A, PRDX2P3, BCORP1, SLC22A25, KRT18P60, PROB1, EEF1A1P25, ZFP69B, AC017081.1, AC017081.3, RP11-325P15.2, ZNF19, CCL14, AC007256.5, CYP2F1,
RP13-644M16.1, BNIP3P39, RP11-134E15.2, AC243945.1, PPM1M, RP11-1264N5.1, FAM227A, PPFIA4, RP11-153M7.3, NPM1P30, C1orf167, XKRX, BLACE, TRIM24, GSDMA, RP11-1415C14.4, TRGV2, PPP4R1L, RP11-753G20.2, RP11-34P1.1, TMEM14DP, GNAQP1, RPS10P14, TUT7, RP11-749H20.3,
ASB18, CGREF1, TBL1Y, RP11-402J7.2, SAMD3, RP11-391L3.5, AC016142.1, AC104981.1, AL133335.1, ACTR3B, TMC2, RP11-101E3.5, BDP1, RPL23AP7, RP11-1319K7.1, RP11-195E2.2, RBBP4P2, RP11-483E23.2, TREML2, LAIR1, TIMM23B, LDLRAD2, CEACAMP1, AC108925.1, GBP1P1,
RP3-423B22.5, PRKG1, RP11-77K12.5, JAG1, PPIG, IDO2, AC026248.1, KCNJ15, RP11-244F12.1, RP4-635E18.9, DENND10P1, AC066615.1, TRIM6, SPIN2A, LDHAL6FP, FLACC1, SFXN2, CXCL12, CTD-2006C1.10, ZNF875, RPS11P6, ASB14, NR2E3, VPS41, TPH1,
HTN1, VPS33A, DPRX, SLC26A8, DROSHA, SPINK4, AC008810.1, AL135745.1, CEP126, CMC2, IFT70A, SLC7A14, FHIT, FBXL13, FKRP, SRRM4, ARHGAP28, ZNF615, RP11-568J23.1, RP11-436M15.1, SLC9A4, GDPGP1, AC006946.12, INO80C, RP11-718B12.1,
RUSC1, AC073065.3, PPIAP13, RP13-104F24.1, RP11-640M9.4, CASP16P, CHMP4BP1, CSTPP1, LHFPL4, NEUROD2, GSG1, HNRNPA1P72, TRPM8, NEDD8-MDP1, TRA2A, RP11-142C4.5, AC055733.1, RPS20P4, ATAD3C, TRAV13-2, STAT6, GRAMD4P3, ZNF90, CRACD, RP11-369K16.1,
ARHGAP42P5, SMARCAL1, KLHL33, CROCCP3, HTRA4, PTPN18, ALDH8A1, USP36, ACVRL1, RASSF6, CACNG8, RPS20P22, RP11-526A4.1, AP4S1, TTC6, ZNF321P, USP42, PLPP4, ASPA, YBX1P2, PEX7, HSD11B1L, DEPP1, CRPPA, AC073333.1

Transcription factor: ZNF442 (zinc finger protein 442)
